Organism: Homo sapiens
Source: MSigDB 2026.2.Hs, GO biological process

Members (93):
SPI1, HRAS, MAP2K1, MAGEA2, MAP2K3, PLA2R1, MIR17, TOP2B, MIR20B, ATM, PNPT1, TP53, CDK6, ING2, YPEL3, TERF2, STING1, MAPKAPK5, MORC3, EEF1E1, TERT, CDKN1A, MIR146A, FBXO5, WRN,
YBX1, KAT5, PRKCD, ARG2, BMAL1, PTEN, MIR590, B2M, ECRG4, TBX2, MIR10A, RBL1, NPM1, MIR22, MIR34A, CDK2, TWIST1, CALR, ID2, MIF, NUAK1, HMGA2, SMC5, WNT16, KRAS,
HLA-G, MAP2K4, MAP3K5, SIRT1, MAPK9, KIR2DL4, RSL1D1, MAPK11, CGAS, MAPK8, SRF, MAGEA2B, AKT3, MAP2K7, CDKN2A, MAPK14, VASH1, TP63, WNT1, KAT6A, NSMCE2, PLK2, SMC6, MIR217, ABI3,
OPA1, PAWR, TBX3, CDKN1B, SIRT6, ZKSCAN3, LMNA, FZR1, MAPK10, CDKN2B, MIR543, HMGA1, MAP2K6, NEK4, SLC6A6, NEK6, PML, ULK3

Gene list: GOBP_CELLULAR_SENESCENCE
cellular senescence
Exact source: GO:0090398
